# adult second abdominal nerve

Organism: Drosophila melanogaster
Source: Alliance of Genome Resources curated wild-type expression

Nerve that apparently emerges in the dorsalmost region of the adult metathoracic neuromere but contains axons that originate/terminate in the second abdominal neuromere (Power, 1948; Court et al., 2020). The nerve projects postero-laterally to the most posterior-lateral corner of the thorax, where it innervates transverse tubular muscles (Power, 1948; Court et al., 2020). This nerve also contains the afferent fibers from a multiscolophorous organ located on the ventral surface of the second abdominal segment (Shepherd and Smith, 1996; Court et al., 2020).

Genes expressed here (1):
- Lk (Leucokinin): (adult stage, immunohistochemistry) PMID:19941006; (adult stage, in situ reporter) PMID:19941006

Identifier: FBbt:00004106
Synonyms: Ab2Nv; abdominal segment 2 nerve; AbN2; EMN; extra metathoracic nerve; nerve of the second abdominal segment
Parent terms: is a adult abdominal segment nerve
